# Trachea-endothelial Cell

Organism: Homo sapiens
Source: Enrichr library Tabula Sapiens
Set type: marker genes of a cell type
Resource: https://tabula-sapiens-portal.ds.czbiohub.org/

Genes (100):
A2M, ACKR1, ACTG1, B2M, CCL21, CD74, EEF1A1, EIF1, FABP4, FAU, FKBP1A, FOS, GAPDH, HLA-A, HLA-B, HLA-E, ID3, IFITM2, IFITM3, IGFBP7, ITM2B, JUND, MT-ATP6, MT-CO1, MT-CO2,
MT-CO3, MT-CYB, MT-ND1, MT-ND2, MT-ND3, MT-ND4, MYL6, NACA, NFKBIA, PLVAP, PTMA, RPL10A, RPL11, RPL12, RPL13A, RPL14, RPL15, RPL18, RPL18A, RPL19, RPL21, RPL23A, RPL26, RPL28, RPL29,
RPL3, RPL30, RPL32, RPL34, RPL35, RPL35A, RPL36, RPL37, RPL37A, RPL39, RPL41, RPL5, RPL6, RPL7A, RPL8, RPL9, RPLP1, RPLP2, RPS11, RPS13, RPS14, RPS15, RPS15A, RPS16, RPS18,
RPS19, RPS2, RPS21, RPS23, RPS24, RPS25, RPS27, RPS27A, RPS28, RPS29, RPS3, RPS3A, RPS4X, RPS5, RPS6, RPS7, RPS8, RPS9, SOCS3, SPARCL1, TMSB10, TMSB4X, TPT1, VIM, ZFP36
